Organism: Rattus norvegicus
Source: Alliance of Genome Resources disease annotations
Evidence codes: IEA electronic annotation

Associated genes (1):
- Mesp2 (mesoderm posterior bHLH transcription factor 2): implicated via orthology, IEA based on MESP2 (Hsa), Mesp2 (Mmu)

Disease: spondylocostal dysostosis 2
A spondylocostal dysostosis that has material basis in homozygous or compound heterozygous mutation in the MESP2 gene on chromosome 15q26.1.
Identifier: DOID:0112362
Synonyms: MESP2-RELATED CONDITION; SCDO2; spondylocostal dysostosis 2, autosomal recessive; spondylocostal dysostosis type 2
Parent terms: is a Spondylocostal Dysostosis, Autosomal Recessive
